TARS2 (Homo sapiens): relations recorded in MSigDB transcription factor motif sets

TARS2 has its expression controlled by FOXO4; HNF1A; LEF1.